Set: Cellular Response to Alcohol (GO:0097306)
Species: Homo sapiens
Database: Enrichr library GO Biological Process 2026
Set type: genes annotated to a Gene Ontology biological process
Resource: http://www.geneontology.org/

Genes (61):
PTGER4, GOLPH3, ADCY2, AKT1, BRCA1, KLF9, CCL19, ADCY3, AKR1C3, MLC1, ADCY8, PTGER2, CYP7A1, SPHK2, ADCY1, PTGDR2, GNG2, MAP4K1, LRP6, ADCY5, CCR7, GNB1, PTGDR, TNFSF4, LARP1,
CDH1, PTGFR, SCNN1A, CES1, GPR155, SCNN1G, ADCY7, ADCY6, GPLD1, GNAS, ANKRD13C, PTCH1, SPIDR, JUP, CREB1, CCL21, AKR1C2, CTNNB1, CFTR, SMO, GLRA2, DEFB104A, SCNN1B, DYNAP, SFRP1,
SCNN1D, AHR, RAD51, BLM, CTNNA1, GLRA1, ADAM15, OSBPL7, GNAI1, SLC5A5, NFE2L1
